Rxra (retinoid X receptor alpha)
Mus musculus, ChIP-Atlas target genes

Method: ChIP-seq peaks within 1 kb of the transcription start site, averaged over public experiments; at most 1,000 genes are listed

Genes ranked by mean peak score (1000):
Ech1, Mlycd, Slc25a20, Rarb, Acadl, Plekhb1, Fcna, Alkbh7, Gins2, Wwc2, Repin1, Rmnd1, Dcph1, Klf11, Gmfb, Gatd1, Acaa2, Gpcpd1, Fasn, Narf, Zc3h6, Knop1, Iqck, Grk5, Rnf5,
Spata33, Chmp1a, Pex2, Ptpa, Crat, Usp2, Mcmbp, Rnf4, Cabin1, Etfa, Ube2i, Hsd17b4, Rwdd3, Bkgd, Cks2, Pdp2, Por, Arhgap23, Cdc25c, Uck1, Zfp386, Srebf1, Pcid2, Cul4a, Cyrib,
Abca1, Fggy, Pcm1, Mpc2, Dcaf6, Ado, Trpm3, Ttc32, Eci2, Zfp292, Ten1, Acox1, Iba57, Ube2f, Mlst8, Zfp383, Nr4a2, Cox20, Napa, Trp53inp2, Ilrun, Nr1d2, Calm3, Utp14b, Acsl3,
Mrap, Coq10a, Zfp874b, Fdxr, Gsta4, Cfh, Aldh9a1, Glyctk, Ifih1, Zfp868, Chic2, Lgals3bp, Slc60a2b, Top2a, Cycs, Oasl1, Ccdc57, Eprs1, Rbks, Babam2, Coq10b, Ppp1r15b, Dlat, Klf10, Usp32,
Fitm2, Gramd1b, Caprin1, Dedd, Nr2c1, Atxn2, Tmem218, Gm10509, Tmem256, Nlgn2, Pabpc1, Asmt, Tceanc, 0610030E20Rik, Tpt1, Dot1l, Ndufs7, Coq3, Pigm, Ndufa5, Asb15, Cox5a, Acadm, Pan2, C3,
Pemt, Pyroxd1, Guf1, Cyb5r4, Arf4, Slc25a51, Tob2, Cenpu, Dusp19, Gbe1, Ptgr2, Gcnt2, Mief1, Etfdh, 4930579G24Rik, Prpf40a, Arl6ip6, Sspn, Ppp1r3e, Tyw5, Maip1, Kbtbd7, Phlpp1, Hacl2, Ska2,
Prr11, Pus10, Slc51b, Snx17, Eif2b4, Cfl1, Nr6a1, Hadh, Nfkbia, Hjurp, A730008H23Rik, Slc35d1, Ppdpf, Pet117, Kat14, Steap3, Plin5, Gsk3a, Dpp9, Pdgfra, Klhl33, Eif4g1, Cnnm3, Ubc, Phf5a,
Aco2, Tmem53, Armh1, Rps29, Rarg, Idh1, Nek7, Hnrnpul1, Ndrg2, Slc17a4, Eps15, Cox5b, Kmt5c, Hcn3, Acsl1, Ahcyl1, Adcy10, Oxnad1, Dph3, Gpd2, Sec31a, Tubb6, Pcx, Abcd3, Abhd15,
Dicer1, Acadvl, Hectd2, Trip12, Fbxo36, Sgms2, Sod2, Emx2, Gls, Dbi, 3110009E18Rik, Tbl3, Unc50, Coa5, Ppox, Rnase4, Ang, Pdhb, Mgst1, Cfl2, Neu3, Mtpap, Rock2, Dhx8, Ap1g1,
Ctsl, Ulk2, Oxa1l, Dennd4b, Mief2, Plpp2, Fah, Chd1l, Ndufb6, Nrep, Them6, Sqor, Clec2d, Naa35, Dyrk1b, Pex16, Nfe2l2, Zfp141, Akr1b7, Sema4b, Uchl3, Epha1, Nsun3, Nt5dc3, Adcy7,
Orai1, Ap5s1, Ttc39b, Trpm7, Sdha, Ccdc127, Acot12, Pla2g12a, Tmem135, Abcd2, Brwd1, Zmynd8, Pfdn4, Dnajc19, Dnaja3, Agpat1, Rsad1, Slc25a39, Mtf2, Cisd3, Zfp655, Zfp983, Decr1, Chchd1, Ppp2r1a,
Plscr1, Mtor, Nudt18, Aox1, Tspan4, Vwa8, Sox12, Parl, Sned1, Cltc, Pcnp, Hagh, Fahd1, Dennd6b, Mrps30, Zyx, Tmcc3, Stam, 4933411K16Rik, Cluh, Lmna, Qtrt2, Ccdc191, Fxyd1, Zfp768,
Nme1, Zfp260, Mrps33, Zfp706, Yif1b, Ppat, Paics, Tbcel, Bloc1s5, Amotl2, Rmnd5a, Azin1, Ndufs4, U2surp, Pex11g, Zfp438, Atp5mc3, Bbx, Hsdl2, Wdr7, Wdsub1, Rnf130, Pcnx4, Bcl2l13, Cep120,
Zscan26, Naglu, Tmub1, Ciao2b, Hbegf, Med23, Cdkn1b, Mrpl34, Slc38a7, Stat5a, Htra2, Syne1, Utp3, Ubxn1, Akap7, Rpl24, Garin5a, Emc10, Faf1, Letm1, Ablim1, Gadd45a, Kifc1, Rabgef1, Pde8a,
2300009A05Rik, C2, Gstz1, Stk11, Atg5, Smarcd2, Zbtb40, Pck1, Slc25a34, Mtmr4, Zfyve16, Cyp24a1, Armc8, Mpc1, Gnpda1, Mrpl1, Cdkn1a, Tank, Cisd1, Ncbp3, Rps3a1, Rnf145, Mogat1, Nudt12, Pigt,
Mospd3, Limk2, Gnb2, Tbc1d17, Akt1s1, Acads, Nisch, Per3, Zbtb44, Zfp326, Ndufs1, Eef1b2, A530016L24Rik, Zfp148, Atg10, Slc44a1, Sbno1, Zfp36l1, Pdk4, Abcb11, Rb1cc1, Cldn12, Ccny, Ankrd40, Osbpl5,
Rnf125, Tbc1d5, Ndufb7, Rpl27, Zhx3, Ints10, Lmbr1l, Cln8, Arsg, Sec24c, Snx29, Arap1, Rnf138, Gpatch8, Letmd1, Pik3r1, Slc25a45, Armh3, Rangap1, Ist1, Aass, Pim3, Hnrnpf, Pcbp2, Ubqln1,
Slc25a47, Pdss1, Churc1, Pla2g15, Ogn, Fam169b, Lrp1, Hic2, Gpr137, Bad, Atox1, Def8, Nfic, Wtap, Rrn3, Rbm15, Slain2, Yipf4, Ttc7b, Rbm25, Baz1b, Mindy2, Abhd8, Lonp2, Atp5mc2,
Mbnl1, Ifrd2, C2cd5, Arhgap24, AW549877, Caap1, Map3k21, Dlc1, Asgr2, Thoc6, Hcfc1r1, Pomt2, Pyurf, Oacyl, Cnot8, Etnppl, Echdc1, Slc61a1, Taf1c, Hexim2, Gdi2, Upp2, Mrpl44, Dhdh, Nuf2,
Pdcl3, Uspl1, Amacr, Mrpl16, Pbld1, Cox17, Shb, Opa1, Otulin, Them4, Gm13285, Macroh2a1, Nsun5, Rrp12, Dhrs7, Ube2j2, Zfp607b, Tradd, Fbxl8, Chchd2, Txnl4b, Dhx38, Wdr36, Apbb2, Ifrd1,
Esyt2, Pus7l, Irak4, Ddx20, Rab3il1, Ankrd11, Osgin1, Gm13290, Gm13289, Tha1, Hspe1, Hspd1, Rnf6, Deptor, Gpt, Tpr, Odr4, Pgm1, Pnrc1, Chrna2, Rcc1l, Lsg1, Kpna3, Esco1, Mpv17l2,
Acad12, Me1, Cth, Rps19, Rdh14, Mmaa, Stx16, Zfp101, Smad6, Epb41l2, Hjv, Prkab1, Hivep2, Nup62, Il4i1b, Atf5, Apobec1, Rdm1, Tmem186, Pmm2, Gtf2i, Pafah2, Ca5a, Rnmt, Mims1,
Tsr3, Gnptg, Senp5, Spty2d1, Ect2, Cebpb, Nsfl1c, C87436, Sertad2, Akt2, Nudt15, Ddx56, Cabcoco1, Map3k10, Slc39a13, Pkig, Zdhhc12, Lsm8, Zfp691, Map7d1, Slc30a9, Sepsecs, Slc25a4, Hsdl1, Dnaaf1,
Acot2, Lcat, Rom1, Eml3, Dusp3, Apoa2, Dnajb9, Dusp23, Ndufs8, Homer3, Zmym5, Smpd2, Ppil6, Serpine1, Dusp28, Zfp433, Gm32687, Npc1, Arih2, Tmem143, Syngr4, Lactb2, Dglucy, Tsku, Zfp64,
Hgd, Vps51, Mrpl39, Mpp7, Agk, Acaa1a, Mideas, Pam16, Abhd11, Dhtkd1, Psap, Rnf14, Nudt16, Rab9, Gpi1, Ndufc2, Qrich1, Mybl1, Fubp3, Tmod3, Fezf2, Zfp142, Bcs1l, Afg1l, Ptpra,
Rfwd3, Or2y1c, Mmut, Cenpq, Zcchc7, Mapk6, N4bp2, Colgalt2, Acot7, Epb41l4b, Slc2a4, Mx2, Scyl2, Dcp1a, Grpel1, Gsap, Sh3gl1, Akap11, Prg4, Gorasp2, Gtpbp4, Ttpa, Mars1, Trim7, Acp6,
Otud7b, Dhx16, Zfp513, Retsat, Elmod3, Lipe, 2010003K11Rik, Zfat, Dph7, Arhgef19, Ncoa3, Atp5f1e, Mrpl21, Ighmbp2, Mrpl30, Mitd1, Rara, Mlec, Rab5if, Fam32a, Lmbr1, Pparg, Tprkb, Raver1, Pfkm,
Polr2a, Tmem41b, Ptprk, Immt, Trib1, Usp37, Cnot9, Seh1l, Tor1aip2, Tor1aip1, Dhx35, Arl4c, Katnb1, Ino80e, Hirip3, Tmem120a, Slc1a4, Nabp1, Pick1, Zfp113, Selenop, Slc25a25, Slc35a4, Apbb3, Hmgn1,
Zbtb5, Tchhl1, Gtf2ird2, Rcan1, Atp1b1, Rasa3, Cpsf1, Zfp770, Zbtb43, Wdr77, Atp5pb, Enpp4, Ctsb, Trmt2a, Ranbp1, Map3k4, Chordc1, Uap1, Hp, Kcnip3, Senp1, Polr3b, Shld1, Kansl3, Atosa,
Tirap, Coa3, Acyp2, Tmem140, Exosc4, Retreg1, Adck2, Cables2, Mlf2, Lekr1, Rarres2, Gmnn, Snai1, Drc8, Mcm7, Ap4m1, Eapp, Phip, Cstf2t, Prkag2, Spata17, Gpatch2, P3h4, Fkbp10, Irgq,
Zfp36l2, Rnf115, Polr3c, Aip, Vps29, Rad9b, Uqcc6, Lzts2, Atg101, Dtnbp1, Zfp874a, Vamp8, Gigyf2, Gabpb2, Acsf2, Cdk13, Bmp2k, Dcaf10, Apof, Kank2, Ubap1, Sat1, Suox, Helb, Rcc2,
Ddost, Yju2b, Spaar, Abca3, Abca17, Atat1, Elmod2, Dpf2, Myd88, Nr1h3, Mycbp, Abi1, Osbp, Josd1, C1qbp, Tfrc, Btf3l4, Ube2g1, Gucd1, Rbp4, Ifnar1, Acmsd, Ephx2, Pcca, Faap100,
Snai3, Cenpa, Txndc12, Mapk14, Adk, Gtf3c6, Nolc1, Sardh, Cnot2, Bcar3, Tymp, Pex19, Zfp672, Vamp4, Ccdc50, Amz2, Yars1, S100pbp, Srfbp1, Ptcd2, Mrps27, Gatd3a, Inhbe, Ddx18, Pdcd2,
Dgat1, Trp53rkb, Pin4, Marchf6, Lrtm1, Alkbh3, Wdfy1, Phospho2, Cfap210, Zfand2b, Hnrnpl, Hes6, Adgra3, Irak1bp1, Btbd8, Taco1, Mical2, Cdk17, Nr2c2, Itprip, Zfp41, Dph5, C1rl, Msra, Tmem129,
Tacc3, Hint3, Zfp207, Tbc1d22a, Zfp335, Rbm27, Dclre1b, Ap4b1, Pgpep1, Srcap, Tbc1d13, Csnk1g2, Pradc1, Cct7, Ccdc88a, Shoc2, Bbip1, Lsm1, Bag4, Psmd3, Tecpr2, Cinp, Nectin3, Ppif, Insr,
Actr3, Ogt, Rab33b, Or2y1, Sh2b1, Frat1, Otud5, Ppp1r11, Nudcd2, Hmmr, Higd1a, Sntb2, Gm13287, Zfp719, Acvr1, Mmgt2, Lrrc75a, Serp1, Eif2a, Tmco4, Calhm6, Hif1an, Szt2, Med8, Scaf1,
Tmem242, Raf1, Dynlt2a2, Dynlt2a3, Csrp3, Srxn1, Sirt6, Ap3m1, Exoc6, Cat, Sec24a, Zgpat, Arfrp1, St3gal2, Pex3, Adat2, Znrf3, Isy1, Jarid2, Flad1, Polr1has, Polr1h, Ppm1l, Eif3d, Lims2,
Ankrd24, Nup54, Tti1, Rprd1b, Ccni, 2010109A12Rik, Tada1, Lnpep, Rhobtb1, Afg2a, Nudt6, Nop14, Grk4, Frat2, Tcerg1, Nfe2, Krr1, Stat3, Rbm47, Sec61a2, Ppp4r1, Rhobtb2, Neurl2, Ctsa, Psmb3,
Gtpbp3, Ifnar2, Pnpla3, Sde2, Hpn, Phf14, Aars2, Cipc, Cyp27a1, Spen, Etv5, Tef, Crem, Tcte3, Fmn1, Cpq, Ciao3, Tspan10, Sgk2, Cyth1, Cpped1, Cln5, Pkp4, Arrdc2, Ssbp2,
Arhgap12, Slc6a12, Nat2, Tmem147, Adnp, Coxfa4, Mesd, Rptor, Rilp, Gm20346, Sdhaf3, Cers2, Snrnp27, Hccs, Gm15246, Aifm2, Echdc3, Phaf1, Rrp15, Tcp11l2, Rgl3, Smarca2, Nr1d1, Ttc14, Shc1
